Organism: Homo sapiens
Source: Probes & Drugs

Targets (5):
- MEN1 (menin 1): biochemical pActivity 4.5
- SLC6A5 (solute carrier family 6 member 5): cellular pActivity 4.92
- FFP: biochemical pActivity 4.3
- MAPT (microtubule associated protein tau): biochemical pActivity 4.4
- KMT2A (lysine methyltransferase 2A): biochemical pActivity 4.5

Compound: ARACHIDONOYL GABA
